# MP_ABNORMAL_NERVE_FIBER_RESPONSE

Organism: Mus musculus
Source: MSigDB 2026.2.Mm, Mammalian Phenotype Ontology

anomaly in the electrophysiological recordings from a single or several nerve fiber(s)

Members (16):
- Cacna1a (calcium channel, voltage-dependent, P/Q type, alpha 1A subunit)
- Stoml3 (stomatin (Epb7.2)-like 3)
- Clrn1 (clarin 1)
- Gjd2 (gap junction protein, delta 2)
- Tacr1 (tachykinin receptor 1)
- Fmr1 (fragile X messenger ribonucleoprotein 1)
- Tmem87a (transmembrane protein 87A)
- Kcnma1 (potassium large conductance calcium-activated channel, subfamily M, alpha member 1)
- Slc32a1 (solute carrier family 32 (GABA vesicular transporter), member 1)
- Entpd2 (ectonucleoside triphosphate diphosphohydrolase 2)
- Hmox2 (heme oxygenase 2)
- Kcnj11 (potassium inwardly rectifying channel, subfamily J, member 11)
- Kcnj16 (potassium inwardly-rectifying channel, subfamily J, member 16)
- Pkd2l1 (polycystic kidney disease 2-like 1)
- Grm5 (glutamate receptor, metabotropic 5)
- Kcna1 (potassium voltage-gated channel, shaker-related subfamily, member 1)

Exact source: MP:0003477
